Organism: Homo sapiens
Source: miEAA, NPInter mature

microRNAs (2):
- hsa-miR-744-3p
- hsa-miR-320b

microRNA set: HOXC11
